microRNA set: Taok1
Species: Mus musculus
Database: miEAA, miRTarBase mature

microRNAs (9):
mmu-miR-301b-3p mmu-miR-17-5p mmu-miR-425-5p mmu-miR-34b-5p mmu-miR-297a-5p mmu-miR-362-5p mmu-miR-26a-5p mmu-miR-183-5p mmu-miR-181a-5p
